mmu-miR-7046-5p
Mus musculus, DIANA-TarBase v9

Targets supported by HITS-CLIP (1):
- Tbl1xr1 (Tbl1x/y related 1)
